Organism: Mus musculus
Source: miEAA, TransmiR Transcription factors precursor

microRNAs (64):
mmu-mir-759 mmu-mir-7656 mmu-mir-488 mmu-mir-378a mmu-mir-124b mmu-mir-6928 mmu-mir-491 mmu-mir-367 mmu-mir-7681 mmu-mir-302c mmu-mir-6986 mmu-mir-7020 mmu-mir-466f-4 mmu-mir-6402 mmu-mir-770 mmu-mir-676 mmu-mir-8107 mmu-mir-1895 mmu-mir-5710 mmu-mir-7650 mmu-mir-302a mmu-mir-9b-2 mmu-mir-6923 mmu-mir-1942 mmu-let-7a-2
mmu-mir-330 mmu-mir-7a-2 mmu-mir-3108 mmu-mir-7074 mmu-mir-1945 mmu-mir-6353 mmu-mir-1933 mmu-mir-5129 mmu-mir-8120 mmu-mir-6405 mmu-mir-7002 mmu-mir-100 mmu-mir-6236 mmu-mir-6413 mmu-mir-7061 mmu-mir-3095 mmu-mir-6348 mmu-mir-335 mmu-mir-3092 mmu-mir-6967-2 mmu-mir-12182 mmu-mir-3080 mmu-mir-879 mmu-mir-6383 mmu-mir-218-2
mmu-mir-12201 mmu-mir-6363 mmu-mir-125b-1 mmu-mir-7036b mmu-mir-101a mmu-mir-302b mmu-mir-7227 mmu-mir-1897 mmu-mir-302d mmu-mir-688 mmu-mir-6358 mmu-mir-218-1 mmu-mir-101c mmu-mir-124-2

microRNA set: Lhx3
